D-bifunctional protein deficiency
Homo sapiens, Enrichr library Rare Diseases AutoRIF Gene Lists

Set type: genes associated with a disease
Resource: https://amp.pharm.mssm.edu/geneshot/

Genes (23):
KIT, AIF1, UCP3, DNM1L, EHHADH, AMN, UCP2, DBP, PEX11B, LTB, CD68, CNP, HSD17B2, HSD17B4, ABCD1, AGA, PEX1, SREBF1, ERG, AOX1, PEX13, LBP, FABP3
